Organism: Homo sapiens
Source: Harmonizome dataset GO Molecular Function Annotations 2023
Set type: molecular function
Association: gene-molecular function associations from curated gene annotations
Measurement: association by literature curation

Genes (32):
EIF4A3, RBMS3, PABPC1L2A, ZC3H14, ELAVL4, KHDRBS1, ATXN1, KHDRBS2, HNRNPU, PPIE, PABPC4, RBPMS, PABPC1L, PABPC5, NLRP6, PABPC1, DDX3X, PABPN1L, FMR1, PABPN1, PABPC3, RBMS2, DAZAP1, RBMS1, TIA1,
DDX1, LARP4, PABPC4L, PNPT1, HNRNPDL, MCRS1, PATL1

Set: poly-purine tract binding
Interacting selectively and non-covalently with any stretch of purines (adenine or guanine) in an RNA molecule. (Gene Ontology, GO_0070717)
Link: http://amigo.geneontology.org/amigo/term/GO:0070717
